Relations of Homo sapiens GTF2F1 in curated interaction databases, through Pathway Commons

GTF2F1 interacts with ABL1 (BioGRID) [PMID 7533294]; ACTA1 (HPRD) [PMID 11780067]; ACTC1 (BioGRID) [PMID 30890647]; ACTL6A (HPRD) [PMID 11780067]; ADAMTS6 (BIND) [PMID 15893730]; AHR (BioGRID) [PMID 8794892]; AKR7L (BioGRID) [PMID 33961781]; APC (BIND) [PMID 15893730]; APEX1 (BioGRID) [PMID 34079125]; AR (IntAct/DIP/BioGRID/HPRD) [PMID 9238003, 20541699]; ARC (HPRD) [PMID 11780067]; ARNT (BioGRID) [PMID 8794892]; ASF1A (BioGRID) [PMID 34079125]; ATF7IP (HPRD) [PMID 10777215]; ATG4B (BioGRID) [PMID 33961781]; ATRX (BioGRID) [PMID 34780483]; BAG2 (BioGRID) [PMID 33961781]; BCAT1 (BioGRID) [PMID 22863883]; BNIP1 (BIND) [PMID 15893730]; BOD1L1 (BioGRID) [PMID 35831314]; BRCA1 (BioGRID) [PMID 9159119]; BRD4 (BioGRID) [PMID 31239290, 32416067]; BRD8 (BIND) [PMID 15893730]; C1QTNF2 (BIND/IntAct/BioGRID) [PMID 15893730, 26186194, 28514442, 33961781]; C1orf35 (BioGRID) [PMID 33961781].
GTF2F1 interacts with CAMK2A (BIND) [PMID 15893730]; CCDC71 (BioGRID) [PMID 33961781]; CCNB1 (BIND) [PMID 15893730]; CCNC (BioGRID) [PMID 9121429]; CCNH (IntAct/BioGRID) [PMID 33707221, 35831314]; CCNO (BIND) [PMID 15893730]; CCNT1 (BioGRID) [PMID 12591939]; CDC14B (IntAct/BioGRID) [PMID 27880917]; CDC37 (IntAct) [PMID 22939624]; CDC73 (BioGRID) [PMID 22939629]; CDH23 (BioGRID) [PMID 33961781]; CDK16 (IntAct/BioGRID) [PMID 28514442]; CDK7 (BIND/IntAct) [PMID 15893730, 33707221]; CDK8 (IntAct/BioGRID) [PMID 9121429, 29568061]; CDK9 (BioGRID) [PMID 12591939, 22939629, 30415952]; CDKN2A (IntAct) [PMID 34591642]; CENPA (BioGRID) [PMID 34079125]; CFH (BioGRID) [PMID 34943047]; CFTR (IntAct) [PMID 35156780]; CIRBP (BioGRID) [PMID 22939629]; COIL (BioGRID) [PMID 22939629, 34079125]; CREBBP (BioGRID) [PMID 35831314]; CSF2 (BIND) [PMID 15893730]; CSNK2A1 (BioGRID) [PMID 12591939]; CTDP1 (BIND/IntAct/DIP/BioGRID/HPRD) [PMID 9765293, 11248041, 12591939, 12732728, 18562274, 35831314].
GTF2F1 interacts with CTDSP1 (HPRD) [PMID 12721286]; DAPK1 (IntAct/BioGRID) [PMID 29513927]; DDRGK1 (BioGRID) [PMID 32807901]; DDX23 (BioGRID) [PMID 34079125]; DEGS1 (BioGRID) [PMID 26186194]; DRAP1 (BioGRID) [PMID 35831314]; DSCC1 (IntAct/BioGRID) [PMID 26186194, 28514442, 33961781]; DUS3L (BioGRID) [PMID 22863883]; DUSP1 (BIND) [PMID 15893730]; EAF1 (IntAct/BioGRID) [PMID 26186194, 28514442]; EEF1B2 (BioGRID) [PMID 22939629]; EEF1D (BioGRID) [PMID 26344197, 35831314]; EEF1G (BioGRID) [PMID 35831314]; EFTUD2 (BioGRID) [PMID 28515276, 35831314]; EGR1 (BIND) [PMID 15893730]; ERCC2 (IntAct/DIP/BioGRID) [PMID 9121429, 27193682, 33707221]; ERCC3 (IntAct/DIP/BioGRID) [PMID 24981860, 27193682, 33707221, 35831314]; ERCC8 (BIND) [PMID 15893730]; ESR1 (IntAct/BioGRID) [PMID 31527615]; FEZ1 (IntAct/BioGRID/HPRD) [PMID 16169070]; FGB (IntAct/BioGRID) [PMID 28514442]; FGF1 (BIND) [PMID 15893730]; FGF9 (IntAct/BioGRID) [PMID 28514442]; FGFR4 (BIND) [PMID 15893730]; FOS (BioGRID) [PMID 8628277].
GTF2F1 interacts with FOXD1 (BIND) [PMID 15893730]; FST (BIND) [PMID 15893730]; GALNT10 (BIND) [PMID 15893730]; GLRX (BIND) [PMID 15893730]; GNL1 (BioGRID) [PMID 35831314]; GNL2 (BioGRID) [PMID 33961781]; GRHPR (IntAct/BioGRID) [PMID 24981860]; GTF2A1 (IntAct/DIP/BioGRID/HPRD) [PMID 11509574, 11780067, 27193682, 33707221, 35831314]; GTF2A2 (IntAct/DIP) [PMID 27193682, 33707221]; GTF2B (IntAct/DIP/BioGRID/HPRD) [PMID 8662660, 9159119, 9765293, 11183778, 11780067, 16878124 and 2 more]; GTF2E1 (IntAct/DIP/BioGRID/HPRD) [PMID 7926747, 9121429, 9159119, 9765293, 11780067, 25492609 and 3 more]; GTF2E2 (IntAct/DIP/BioGRID/HPRD) [PMID 9677423, 11113176, 11780067, 27193682, 33707221, 35831314]; GTF2F2 (BIND/IntAct/DIP/BioGRID/HPRD) [PMID 7827505, 7854423, 8662660, 11183778, 18562274, 24981860 and 6 more]; GTF2H1 (IntAct/BioGRID/HPRD) [PMID 9121429, 9765293, 24981860, 33707221]; GTF2H2 (IntAct/DIP/BioGRID) [PMID 24981860, 27193682, 33707221]; GTF2H2C (BioGRID) [PMID 24981860]; GTF2H2C_2 (BioGRID) [PMID 24981860]; GTF2H3 (IntAct/DIP/BioGRID) [PMID 24981860, 27193682, 33707221]; GTF2H4 (IntAct/DIP/BioGRID/HPRD) [PMID 9159119, 11780067, 24981860, 27193682, 33707221]; GTF2H5 (IntAct/DIP/BioGRID) [PMID 24981860, 27193682, 33707221]; H1-2 (IntAct/BioGRID) [PMID 30021884]; H2BC10 (BioGRID) [PMID 34079125]; H2BC4 (BioGRID) [PMID 34079125]; H2BC6 (BioGRID) [PMID 34079125]; H2BC7 (BioGRID) [PMID 34079125].
GTF2F1 interacts with H2BC8 (BioGRID) [PMID 34079125]; H3C1 (IntAct/BioGRID) [PMID 29568061]; H3C10 (IntAct/BioGRID) [PMID 29568061]; H3C11 (IntAct/BioGRID) [PMID 29568061]; H3C12 (IntAct/BioGRID) [PMID 29568061]; H3C2 (IntAct/BioGRID) [PMID 29568061]; H3C3 (IntAct/BioGRID) [PMID 29568061]; H3C4 (IntAct/BioGRID) [PMID 29568061]; H3C6 (IntAct/BioGRID) [PMID 29568061]; H3C7 (IntAct/BioGRID) [PMID 29568061]; H3C8 (IntAct/BioGRID) [PMID 29568061]; HAVCR1 (BIND) [PMID 15893730]; HDAC3 (BIND) [PMID 15893730]; HIRIP3 (BioGRID) [PMID 26344197]; HNRNPA1 (IntAct/BioGRID) [PMID 26496610]; HNRNPU (BioGRID) [PMID 10490622, 15711563, 35831314]; IL3 (BIND) [PMID 15893730]; IL4 (BIND) [PMID 15893730]; IL5 (BIND) [PMID 15893730]; IL9 (BIND) [PMID 15893730]; IRF1 (BIND) [PMID 15893730]; JMJD6 (IntAct/BioGRID) [PMID 28514442, 33961781]; JUN (BioGRID) [PMID 8628277]; KCTD12 (BioGRID) [PMID 33961781]; KIF21A (BioGRID) [PMID 35831314].
GTF2F1 interacts with KIF2C (IntAct/BioGRID) [PMID 26496610]; KIFBP (BioGRID) [PMID 35831314]; KPNA2 (BioGRID) [PMID 17643375]; KPNB1 (BioGRID) [PMID 35831314]; LATS1 (BioGRID) [PMID 35941108]; LBH (BioGRID) [PMID 33961781]; MAD2L1 (BioGRID) [PMID 33961781]; MAGEC1 (IntAct/BioGRID/HPRD) [PMID 17137291]; MAP3K1 (BIND) [PMID 15893730]; MED1 (HPRD) [PMID 11780067]; MED10 (IntAct) [PMID 33707221]; MED11 (IntAct) [PMID 33707221]; MED14 (IntAct) [PMID 33707221]; MED15 (IntAct) [PMID 33707221]; MED16 (IntAct) [PMID 33707221]; MED17 (IntAct) [PMID 33707221]; MED18 (IntAct) [PMID 33707221]; MED19 (IntAct) [PMID 33707221]; MED20 (IntAct/BioGRID) [PMID 25281560, 33707221]; MED21 (IntAct/BioGRID/HPRD) [PMID 9159119, 9315662, 11780067, 33707221]; MED22 (IntAct) [PMID 33707221]; MED23 (IntAct) [PMID 33707221]; MED24 (IntAct) [PMID 33707221]; MED25 (IntAct) [PMID 33707221]; MED27 (IntAct) [PMID 33707221].
GTF2F1 interacts with MED28 (IntAct) [PMID 33707221]; MED29 (IntAct) [PMID 33707221]; MED30 (IntAct) [PMID 33707221]; MED31 (IntAct) [PMID 33707221]; MED4 (IntAct/BioGRID) [PMID 25281560, 33707221]; MED6 (IntAct) [PMID 33707221]; MED7 (IntAct) [PMID 33707221]; MED8 (IntAct) [PMID 33707221]; MED9 (IntAct) [PMID 33707221]; MEPCE (BioGRID) [PMID 17643375]; MMS19 (BioGRID) [PMID 22939629]; MNAT1 (IntAct) [PMID 33707221]; MRPL42 (BioGRID) [PMID 33961781]; MSX2 (BIND/BioGRID/HPRD) [PMID 9265625, 15893730]; MYC (BioGRID/HPRD) [PMID 8755740, 30415952]; MYO18A (BioGRID) [PMID 35831314]; MYO1C (IntAct/BioGRID) [PMID 26496610]; NAP1L1 (BioGRID) [PMID 35831314]; NAP1L4 (BioGRID) [PMID 35831314]; NCL (BioGRID) [PMID 26344197]; NIFK (BioGRID) [PMID 34079125]; NOP56 (BioGRID) [PMID 34079125]; NPM1 (BIND) [PMID 15893730]; NTRK1 (BioGRID) [PMID 25921289]; P4HA2 (BIND) [PMID 15893730].
GTF2F1 interacts with PARP1 (BioGRID) [PMID 16204234, 34079125]; PCDH20 (IntAct/BioGRID) [PMID 28514442, 33961781]; PCDHGA7 (BIND) [PMID 15893730]; PDLIM4 (BIND) [PMID 15893730]; PFKP (BioGRID) [PMID 35831314]; PHB1 (IntAct) [PMID 20195357]; PHF19 (IntAct/BioGRID) [PMID 28514442, 33961781]; PIP4K2A (IntAct/BioGRID) [PMID 28514442, 33961781]; PLEKHA4 (BioGRID) [PMID 31091453]; PLPPR1 (BioGRID) [PMID 26186194]; POLR1E (BioGRID) [PMID 34079125]; POLR1G (BioGRID) [PMID 34079125]; POLR2A (IntAct/DIP/BioGRID/HPRD) [PMID 9121429, 9159119, 9710619, 9765293, 12591939, 15711563 and 8 more]; POLR2B (IntAct/DIP/BioGRID) [PMID 17643375, 18562274, 27193682, 33707221, 35271311, 35831314]; POLR2C (IntAct/DIP/BioGRID) [PMID 18562274, 27193682, 33707221, 35831314]; POLR2D (IntAct/DIP/BioGRID) [PMID 18562274, 22939629, 27193682, 33707221, 35271311]; POLR2E (IntAct/DIP/BioGRID) [PMID 18562274, 27193682, 33707221, 35271311, 35831314]; POLR2F (IntAct/DIP/BioGRID) [PMID 26496610, 27193682, 33707221, 35271311]; POLR2G (IntAct/DIP/BioGRID) [PMID 26496610, 27193682, 33707221, 35271311, 35831314]; POLR2H (IntAct/DIP/BioGRID) [PMID 18562274, 27193682, 33707221, 35831314]; POLR2I (IntAct/DIP) [PMID 27193682, 33707221]; POLR2J (IntAct/DIP/BioGRID) [PMID 15282305, 17643375, 18562274, 27193682, 33707221]; POLR2K (IntAct/DIP/BioGRID) [PMID 27193682, 33707221, 35271311, 35831314]; POLR2L (IntAct/DIP) [PMID 27193682, 33707221]; POU4F3 (BIND) [PMID 15893730].
GTF2F1 interacts with PRDM11 (IntAct/BioGRID) [PMID 24981860]; PRKD1 (IntAct/BioGRID) [PMID 31980649]; PRMT2 (BioGRID) [PMID 24981860]; PRMT5 (DIP/BioGRID) [PMID 18562274, 35831314]; PRPS1 (IntAct/BioGRID) [PMID 26186194, 28514442, 33961781]; PRPS2 (BioGRID) [PMID 33961781]; PSAP (BioGRID) [PMID 22863883]; PSENEN (BioGRID) [PMID 33961781]; PSMC2 (BioGRID/HPRD) [PMID 11118325, 11118327]; PSMC3 (IntAct/BioGRID) [PMID 26186194, 28514442, 33961781]; PSME3 (IntAct/BioGRID) [PMID 26186194, 28514442, 33961781]; PTN (IntAct/BioGRID/HPRD) [PMID 16169070]; PUS1 (BioGRID) [PMID 22863883]; PYCR3 (BioGRID) [PMID 33961781]; RAD50 (BIND) [PMID 15893730]; RFC2 (BioGRID) [PMID 17643375]; RHOBTB3 (BIND) [PMID 15893730]; RPL31 (BioGRID) [PMID 34079125]; RPL35A (BioGRID) [PMID 33961781]; RPS19 (BioGRID) [PMID 35831314]; RPS24 (BioGRID) [PMID 34079125]; S100B (BioGRID) [PMID 33961781]; SERBP1 (BioGRID) [PMID 28695742]; SERF2 (BioGRID) [PMID 33961781]; SF3A1 (BioGRID) [PMID 26344197].
GTF2F1 interacts with SF3A3 (BioGRID) [PMID 22939629]; SLC22A4 (BIND) [PMID 15893730]; SLC22A5 (BIND) [PMID 15893730]; SLFN11 (BioGRID) [PMID 33536335]; SLX4 (BioGRID) [PMID 37071664]; SMARCA2 (BioGRID) [PMID 35831314]; SMARCA4 (BioGRID/HPRD) [PMID 11780067, 35831314]; SMARCB1 (BioGRID/HPRD) [PMID 11780067, 35831314]; SMARCC1 (BioGRID/HPRD) [PMID 11780067, 35831314]; SMARCC2 (BioGRID/HPRD) [PMID 11780067, 35831314]; SMARCD1 (HPRD) [PMID 11780067]; SMARCE1 (HPRD) [PMID 11780067]; SNF8 (BioGRID) [PMID 22863883]; SNRNP27 (IntAct/BioGRID) [PMID 28514442]; SNRNP40 (BioGRID) [PMID 37689310]; SNRPA (BioGRID) [PMID 22939629]; SPANXA1 (IntAct/BioGRID) [PMID 28514442, 33961781]; SPANXA2 (IntAct/BioGRID) [PMID 28514442, 33961781]; SPCS1 (BioGRID) [PMID 33961781]; SPRTN (IntAct/BioGRID) [PMID 28514442]; SRF (IntAct/DIP/BioGRID) [PMID 7854423, 8106390]; SRRM1 (BioGRID) [PMID 16159877, 26344197]; SRSF9 (BioGRID) [PMID 22939629]; STAC3 (IntAct/BioGRID) [PMID 26186194, 28514442]; STK38 (BioGRID) [PMID 35831314].
GTF2F1 interacts with TAF1 (IntAct/BioGRID/HPRD) [PMID 7590250, 8625415, 9482861, 9765293, 9858607, 11780067 and 1 more]; TAF11 (BioGRID) [PMID 9159119]; TAF6 (BioGRID) [PMID 35831314]; TAF7 (BIND/BioGRID) [PMID 15893730, 35831314]; TBP (IntAct/DIP/BioGRID) [PMID 7590250, 9159119, 9482861, 27193682, 33707221, 35271311]; TBX5 (BioGRID) [PMID 35182466]; TCEA1 (IntAct/DIP/BioGRID) [PMID 9305922, 10454562, 27193682, 35831314]; TCEAL7 (BioGRID) [PMID 33961781]; TCF7 (BIND) [PMID 15893730]; TERF2IP (BioGRID) [PMID 34079125]; THOC5 (IntAct/BioGRID) [PMID 26496610]; TIPARP (BioGRID) [PMID 35439318]; TP53 (BioGRID) [PMID 35831314]; TRIM25 (BioGRID) [PMID 29117863]; TRIM27 (IntAct/BioGRID) [PMID 20211142]; TRIM67 (BioGRID) [PMID 36215168]; TUBB (BioGRID/HPRD) [PMID 11780067, 35831314]; TUBB8 (BioGRID) [PMID 35831314]; U2SURP (BioGRID) [PMID 35831314]; UBE2O (BioGRID) [PMID 36273042]; UBR4 (BioGRID) [PMID 35831314]; URI1 (IntAct) [PMID 12737519]; VPS29 (BioGRID) [PMID 22863883]; WASHC2A (BioGRID) [PMID 35831314]; WASHC4 (BioGRID) [PMID 35831314].
GTF2F1 interacts with WDR5 (BioGRID) [PMID 33022573]; WDR77 (DIP/BioGRID) [PMID 18562274, 35831314]; WIF1 (BioGRID) [PMID 33961781]; XPO1 (BioGRID) [PMID 26673895]; YEATS4 (BioGRID) [PMID 20618999]; ZNF330 (BioGRID) [PMID 34079125]; ZNF366 (BIND) [PMID 15893730]; ZNRD2 (IntAct/BioGRID) [PMID 28514442, 33961781]; ZRANB1 (BioGRID) [PMID 35944360].
GTF2F1 is in a complex with BRCA1 (CORUM) [PMID 9159119]; CCNC (CORUM) [PMID 9710619]; CCNH (CORUM) [PMID 9710619]; CDK8 (CORUM) [PMID 9710619]; CREBBP (CORUM) [PMID 9710619]; CTDP1 (CORUM) [PMID 12560496, 15282305, 15670829]; DRAP1 (CORUM) [PMID 9710619]; ERCC2 (CORUM) [PMID 9159119, 9305922]; ERCC3 (CORUM) [PMID 9159119, 9305922, 9710619]; ERH (CORUM) [PMID 12560496, 15670829]; GTF2B (CORUM) [PMID 9159119, 9305922, 9710619, 15282305]; GTF2E1 (CORUM) [PMID 9159119, 9305922, 9710619]; GTF2E2 (CORUM) [PMID 9159119, 9305922]; GTF2F2 (IntAct/CORUM) [PMID 9159119, 9305922, 9836642, 11183778, 14681455, 15282305]; GTF2H1 (CORUM) [PMID 9159119, 9305922, 9710619]; GTF2H2 (CORUM) [PMID 9159119, 9305922]; GTF2H3 (CORUM) [PMID 9159119, 9305922, 9710619]; GTF2H4 (CORUM) [PMID 9159119, 9305922]; HNRNPU (CORUM) [PMID 15711563]; KAT2B (CORUM) [PMID 9710619]; MED21 (CORUM) [PMID 9159119, 9710619]; PCSK4 (CORUM) [PMID 9710619]; POLR2A (CORUM) [PMID 9159119, 9305922, 9710619, 15282305, 15711563]; POLR2B (CORUM) [PMID 9159119, 9305922, 12560496, 15282305, 15670829]; POLR2C (CORUM) [PMID 9159119, 9305922, 15282305].
GTF2F1 is in a complex with POLR2D (CORUM) [PMID 9159119, 9305922, 15282305]; POLR2E (CORUM) [PMID 9159119, 9305922, 15282305]; POLR2F (CORUM) [PMID 9159119, 9305922, 15282305]; POLR2G (CORUM) [PMID 9159119, 9305922, 15282305]; POLR2H (CORUM) [PMID 9159119, 9305922, 15282305]; POLR2I (CORUM) [PMID 9159119, 9305922, 15282305]; POLR2J (CORUM) [PMID 9159119, 9305922, 15282305]; POLR2K (CORUM) [PMID 9159119, 9305922, 15282305]; POLR2L (CORUM) [PMID 9159119, 9305922, 15282305]; PRMT5 (CORUM) [PMID 12560496, 15670829]; RPAP1 (CORUM) [PMID 15282305]; SMARCA2 (CORUM) [PMID 9710619]; SMARCA4 (CORUM) [PMID 9710619]; SMARCB1 (CORUM) [PMID 9710619]; SMARCC1 (CORUM) [PMID 9710619]; SMARCC2 (CORUM) [PMID 9710619]; SMARCD1 (CORUM) [PMID 9710619]; STK38 (CORUM) [PMID 12560496, 15670829]; TBP (CORUM) [PMID 9159119, 9305922, 9710619]; WDR77 (CORUM) [PMID 12560496, 15670829].